# Metatarsus Varus

Organism: Rattus norvegicus
Source: Rat Genome Database disease ontology annotations
Evidence codes: ISO sequence orthology

A foot anomaly in which the forefoot (METATARSUS) is angled inward relative to the heel.

Genes annotated directly (16):
- Afg2a (AAA ATPase AFG2A): ISO from ClinVar PMID:25741868
- Cacna1e (calcium voltage-gated channel subunit alpha1 E): ISO from ClinVar PMID:17660294
- Ep300 (EP300 lysine acetyltransferase): ISO from ClinVar PMID:28492532
- Fgd1 (FYVE, RhoGEF and PH domain containing 1): ISO from ClinVar PMID:25741868
- Gatad2b (GATA zinc finger domain containing 2B): ISO from ClinVar
- Kif1a (kinesin family member 1A): ISO from ClinVar PMID:25265257
- Naa15 (N(alpha)-acetyltransferase 15, NatA auxiliary subunit): ISO from ClinVar PMID:25741868
- Neb (nebulin): ISO from ClinVar PMID:25741868
- Nexmif (neurite extension and migration factor): ISO from ClinVar PMID:28492532
- Phactr1 (phosphatase and actin regulator 1): ISO from ClinVar PMID:25741868
- Ppp2r1a (protein phosphatase 2 scaffold subunit A alpha): ISO from ClinVar PMID:25741868
- Ptch1 (patched 1): ISO from ClinVar PMID:25637381
- Rpl13 (ribosomal protein L13): ISO from ClinVar PMID:23956136
- Setd5 (SET domain containing 5): ISO from ClinVar PMID:25741868
- Stag1 (STAG1 cohesin complex component): ISO from ClinVar
- Trpv4 (transient receptor potential cation channel, subfamily V, member 4): ISO from ClinVar PMID:19232556

Identifier: DOID:9002580
Synonyms: In Toeing; Metatarsal Varus; Metatarsus Adductovarus; Metatarsus Adductus; Metatarsus Varus, Type I; Pigeon Toed
Parent terms: is a Congenital Foot Deformities
